# prothymosin

Organism: Homo sapiens
Source: Harmonizome dataset GeneRIF Biological Term Annotations
Set type: biological term
Association: gene-biological term associations from literature-supported statements describing functions of genes
Measurement: association by literature curation

Genes (7):
KEAP1 MIR1-1 NFE2L2 NUPR1 PKM PTMA TP53
